# lymphoid tissue

Organism: Homo sapiens
Source: Harmonizome dataset TISSUES Experimental Tissue Protein Expression Evidence Scores
Set type: tissue
Association: protein-tissue associations by integrating evidence from experimental studies
Measurement: association by data aggregation

Tissue that is particularly rich in lymphocytes (and accessory cells such as macrophages and reticular cells), particularly the lymph nodes, spleen, thymus, Peyer's patches, pharyngeal tonsils, adenoids, and (in birds) the Bursa of Fabricius. (BRENDA Tissue and Enzyme Source Ontology, BTO_0000753)

Genes (1641):
CIBAR1, NRIP1, FLNA, ATOSA, TRGC2, NKTR, GCC1, GPI, NHERF4, CELF6, COQ10A, AHNAK, KCNG3, AHNAK2, GSDMD, VPS13C, ENO1, XRCC6, FTL, HLA-B, HLA-A, GDI2, GDI1, TUBA1B, EEF1A1,
RFPL4A, NCOA4, HNRNPA1, USP11, RPL7A, PPIA, RRM2, ITGB2, HLA-DQA1, RELA, IGF2, WBP2, TMBIM6, TMSB4X, WDR1, PGK1, OS9, HNRNPK, HNRNPF, EWSR1, SERINC1, EEF1G, RPL8, RPL9, RPL4,
RPL5, RPL3, IGHG1, HSPA1B, HSPA1A, CEP250, MAT2A, RACK1, FTH1, PRKCSH, TUBB, PI4KAP2, PIK3IP1, B2M, TXNIP, BRD2, RAP1B, ATP5F1A, LMNA, KRT5, PRF1, POLDIP3, UBE2D3, SKAP2, CLK1,
IGHV1-69, PBXIP1, PRPF8, NAP1L1, SH2D3C, DDX5, HLA-C, HLA-E, ACTB, MGAT1, SHMT2, WARS1, MAN2B1, UBC, DAZAP2, AQP1, APOL3, LCP1, PKM, NONO, EIF3C, CD8A, GRAP2, SYTL1, TKT,
PTPN6, GPNMB, AKAP8L, HMGB1, EIF3L, EIF3A, NXF1, TRAF3IP3, DEPP1, HNRNPH1, GDAP1L1, PLS3, CIRBP, TCF7, CD37, CD22, TPR, ENG, IL23A, LCK, DGKA, P4HB, IGLC1, TPP1, YME1L1,
GRN, VCP, CAP1, DBNL, HLA-DRB1, C1S, HBB, RPS3A, PARP10, EVL, WSB1, CD74, GAPDH, SLC3A2, EIF4G2, KIF20B, RPL23A, NCKAP1L, RFTN1, RBMX, VAMP1, TGFBI, CORO1A, LBH, HMGA1,
RPL13A, HBA1, MCM7, MCM5, P4HA1, SLC25A3, EHD1, CD164, CD1E, CD1B, CD1A, ACTG1, SNORA29, ZNF207, QARS, ADGRE5, SEPTIN9, SEPTIN7, SEPTIN6, RBM14, MVP, ALB, CD4, LDHA, CFL1,
RNF17, RNF10, NDRG1, SRSF5, SRSF1, SRSF2, CDK5RAP3, HBA2, LIPA, RPS10, RPS17, PTPRC, EIF4A1, EIF4A2, TNFRSF1A, VIM, AP2M1, CSDE1, ARHGAP9, HSP90AB1, VAT1, RPL17, RPL10, RPL13, PPP2R1A,
A2M, RSRP1, TRMT1, SPARCL1, CS, NUCB1, IQGAP1, CCND3, SELL, FCMR, HSP90AA1, HSPA8, HNRNPDL, RPS6, RPS3, RPS2, RPS8, RPSA, RPL21, SLC2A3, STMN1, TPT1, SATB1, APLP2, HBG2,
EIF4B, RPL10A, BGN, HBG1, ITGAL, CALM3, HLA-DQB1, LPCAT3, LMBR1L, TAP1, RPL12, MCL1, GHITM, RPL18A, PCNA, PPT1, SAFB, ATP7A, CDC42EP4, ABI1, XRCC5, EZR, KLHL17, SLA, AZIN1,
LGMN, STOM, EXOSC10, MOB4, NFYC, CALCOCO1, CALCOCO2, BCL2L12, HSPD1, CTSB, CTSS, NACA, FXR1, RPSA2, RRM1, ITGB7, RAN, SNORD1C, DDX24, FOS, LTA4H, MS4A1, DNTT, ISLR, OGT,
HCLS1, KRI1, RPS24, RPS23, RPS20, RPS29, WDR6, CKAP2, HNRNPU, HNRNPC, GTF3C5, LAIR1, EEF1D, RPL6, TROAP, ITM2C, RPL7, MCAM, PRKD2, VPS52, DHX15, AQP3, COPS7B, HDAC7, CTNNA1,
PTTG1IP, PSAP, HBE1, SRRM2, H3-3B, CCL21, CUX1, CSNK1A1, STAT6, CCM2, REC8, CDCA7L, HP, ACADVL, CAV1, FUS, ARHGAP45, KPNA2, TAF7, PDCD4, ACTR1A, WDFY4, MAEA, RAD21, BOD1,
DDX39B, NOP56, SUPT7L, VCAM1, APOL1, LAMP2, ASAH1, EIF3D, ADA2, PRKAR1A, PTPN7, UBR4, TGM2, DNAJB1, INPP5D, ANXA6, GCN1, TARDBP, RAB7A, HNRNPUL1, DCAF11, POLM, COPB2, SNX17, ICAM1,
BOD1L1, ZFC3H1, CD36, ALDH1A1, MAFB, RHOA, TRAF2, IGHA1, TOMM20, SNRNP70, CNDP2, BSDC1, CENPT, RAD50, SURF4, PRPS1, HLA-DPA1, VCL, CORO7, REPIN1, HSP90B1, FN1, DDX23, PTCD3, RNF4,
ACTR3, S100A9, S100A8, KIF22, HMGN2, EFTUD2, MDM4, SREBF1, GANAB, SHISA5, ARPP21, ZNF616, ANKZF1, RPL30, SDF4, TRA2B, EIF6, NT5C2, MYD88, SDCBP, CSE1L, UNC45A, RBM5, RBM4, RBM3,
FBLN5, LITAF, CCT8, CCT3, CCT7, CTNNB1, RPL27A, PGAM1, DOCK6, HLA-DPB1, CNN2, LRPPRC, LILRB5, TCL1A, RPLP2, APOA2, MT-ATP8, MARCHF5, LUC7L3, AIF1L, MCM6, EPC1, LASP1, AKT2, UGP2,
DDX41, MOV10, CD19, FUCA1, CLU, TRO, NPM1, SERP1, NAB1, FGD3, MAPRE2, MED24, SEPTIN1, SEPTIN2, YARS1, SARAF, RBM12, SELPLG, CD5, CD6, LDHB, SERPINH1, NDRG2, SRSF3, PIGT,
NUCLEOLIN, ATM, ARHGDIB, ARHGDIA, UCP2, SHC1, RPL36A, CLTC, FAM170A, ATP6AP1, NARS1, NARF, NAMPT, GNAI2, GNAI3, RPS12, RPS11, RPS16, RPS14, RPS18, C5orf52, GUSB, SMARCA5, CD79A, CYB561A3,
SLF2, ACP2, HLA-DRA, PRSS16, MIR1244-1, KCNAB2, RPL15, RPL11, RPL18, TOP3A, SAT1, SMCHD1, LEF1, SF3A1, SLC9A1, HNRNPA2B1, MARS1, STK26, GSN, ARPC2, ARPC5, COPA, NPIPB3, SLC35A2, METTL3,
IL16, COASY, DDX3Y, RPS27A, TAF15, DOK3, RPN1, RPS4X, RPS7, RPS5, RPS9, RPL28, RPL27, RPL26, RPL22, TRIM37, STX17, GOT2, ELOVL4, ELOVL5, DUSP6, BZW1, CD300LF, CAPN1, FKBP5,
MAN2C1, RAG2, RAG1, SND1, GBP2, STAT3, CAVIN1, FBL, ITGA1, ITGA4, VMP1, CALM2, CALM1, PTPN18, RPL36AL, CHMP5, TAGLN, PDK4, SEC61A1, NPC2, FCER1G, BTG1, GGA2, PSMB6, PSMB4,
PSMB2, PSMB1, EVI2B, SELENOF, FUBP1, PLA2G7, RPL17P9, MAP1S, EPB41L2, DENND2D, PCSK7, PLTP, CDC37, CCNA2, DYNC1I2, LAMB1, MPHOSPH8, MGP, RSRC2, TIMP1, ELAC2, BACC1, CYFIP2, SERPINB1, ELP2,
SPATA17, HLA-F, MMS19, ZNF410, ACTN1, TRMT112, SNRPD2, TUBA1C, POMT1, AIF1, CALR, CALU, SPRR3, NUP62, CCNI2, CYTH4, ARCN1, TLE5, SH2D1A, INTS11, CD247, LYPD3, RGS1, RGS2, IFI30,
TRBC1, TRBC2, PLCD1, H1-3, BLOC1S6, BLOC1S1, SLC38A2, YBX1, YBX3, STIP1, AOAH, UBA52, HNRNPA3, TPI1, CTSH, CTSL, CTSA, CTSC, CTSD, CTSE, CTSZ, WASHC5, UBA6, UBA1, TAGAP,
GLUL, LYZ, LYN, IP6K2, PLAC8, NR6A1, SYNGR2, SUPT5H, TSPYL2, NTN4, NUDC, CNBP, GDPD2, YWHAH, YWHAB, YWHAG, YWHAE, ROCK1, ROCK2, PPIG, PPIB, LLPH, NAA50, CFDP1, SRSF11,
DCTN1, RPS4Y1, IGSF6, ITGB1, FGR, FGG, FGA, FGB, RNASEH2C, HNRNPR, C1QBP, HNRNPL, GOLGB1, SNRNP200, GADD45B, YY1AP1, MYCBP2, XBP1, UBTF, SSB, ZNF33A, DYNLL1, GLO1, MORF4, ANKRD20A3P,
ANKRD20A1, RTRAF, DNPEP, NSA2, DENND1C, ZCCHC17, PHF3, THBD, CAPZA2, CPVL, RPL37A, AP2B1, SEC14L1, AEBP1, MS4A7, ZNF146, DSC2, SOD2, SOD1, CCL19, SERPINA3, ANP32E, ANP32B, ANP32CP, ANP32A,
NEDD8, RUBCN, COX6C, BUB1, NASP, APBB1IP, LIMCH1, RIC8A, RPS26, RPS27, RPS25, RPS21, RPS28, TMBIM1, GLG1, UBE2G2, COX6A1, ATP6V1E1, SLC29A1, ERCC3, SSR1, SSR2, SSR4, APOC1, OXA1L,
DOCK10, DOCK11, CDH11, CREG1, TMED9, HNRNPM, HNRNPD, CD52, CD53, CD5L, GARS1, MTIF3, NAXD, EEA1, AHCTF1, SH3BGRL, ST6GAL1, DNMT1, OAZ2, OAZ1, URI1, ADAM8, LUC7L, ACO2, WDR46,
JAK1, MKRN1, IL21R, ITM2B, KLF2, PHGDH, CCAR1, PTPRCAP, DNAJC13, EPRS1, EDF1, SUPT16H, NUP210, NOP53, TBC1D17, TBC1D15, DKC1, ESYT1, CXCR1, CXCR5, CXCR4, RB1, FHL1, SPOP, TP53BP1,
S100A11, S100A10, S100A12, SERPINB11, IRAG2, SYNE3, UBL5, MYBBP1A, DRC8, MT2A, DKK3, PLBD1, HDAC2, ACSF2, POLE3, UBE2L3, ZC3H13, ZC3H18, DHX9, NUP93, SWAP70, GHDC, PNN, APP, IGFBP3,
IGFBP7, IGFBP5, APLNR, CLIC1, BRD7, AKIRIN2, OGFRL1, ARHGAP22, ARHGAP25, PRKACB, SCAF11, H3-5, H3-3A, LRRC41, FDCSP, KRT4, SPTBN1, SAMHD1, CHMP2A, H2AZ1, ZGPAT, APOE, MBOAT7, DHPS, CCDC3,
LMNB2, LMNB1, MRPS27, MRPS22, DEK, ATP5PF, ATP5ME, ATP5PD, ATP5PO, ME2, ATP5F1B, ATP5F1E, NHERF2, NHERF1, SLC40A1, KRT17, KRT13, ABHD17A, TM9SF2, CMTM2, GNG5, SMARCE1, SPATA33, ELN, HIP1,
SNHG12, CYBB, CYBA, HSF1, SLTM, HCAR2, HMOX1, KARS1, PDCD11, ATP5IF1, ZNF672, ACLY, WDR77, PRPF6, PDGFRA, TMSB10, TRIM28, TRIM29, TRIM22, GNPAT, MYL12B, MYL12A, NAP1L4, CANX, USO1,
LPXN, PTPA, PTGDS, TBCA, SKP1, IFI16, SEC11C, ERP29, ARHGEF2, AHCY, TIMP3, IPO5, CMPK1, TYK2, ARMH4, ATP5MF, SF1, DDX39A, PAFAH1B2, ETS2, ETS1, MMP9, FSTL1, UBB, MRFAP1L1,
APOL2, OGA, H3-4, ATP6V0C, LAMP1, TFDP2, CD81, ZBED5, LAT2, PIK3R1, ARL6IP4, ARL6IP1, FES, LONP1, SPTLC1, ABCD3, BIN2, IL10RA, MSL3, UQCRH, UQCRB, PTPN2, PTPN1, BTF3, ARRB2,
EIF3CL, CCNC, CCNI, CDC25B, GSTP1, SDHA, CAPZB, C22orf23, TOMM6, TOMM7, HMGB2, EIF3H, EIF3K, EIF3M, EIF3B, EIF3E, EIF3F, NOL11, DNAJB6, TBXAS1, RBM8A, ANXA1, ANXA5, M6PR, PYGB,
RPL35A, PFN1, IL32, IL33, GNB1, CALD1, FLNB, NPEPPS, HNRNPH3, HNRNPH2, HNRNPUL2, GALNT9, COPB1, SMTN, NEFH, ASMTL, EEF1B2, APOA1, XPO1, GIT2, SPARC, DBI, CCDC90B, RUSF1, PRDX1,
CD38, PSD4, CD3D, CD3E, GALT, FCGR3A, FXYD5, TSC2, RHOH, HSPE1, EIF2S3, EIF2S2, SHKBP1, PODN, SET, MS4A6A, TMED10, TP53, WAC, RBFOX2, TLN1, PITRM1, RNASEK, RNASE1, CCDC80,
RPL37, RPL31, IDH3B, FLOT2, COTL1, RBM39, UGGT2, UGGT1, CFAP57, GABARAP, MANF, MYL6, MPP1, MYLK, GORASP2, EFS, ATP5MC2, ABHD17AP1, IKZF1, IKZF3, TCEAL3, TCEAL4, SPN, ATP1A1, TMC6,
CFLAR, API5, ZAP70, RAC2, RAC1, DNAJA2, DNAJA1, UTRN, MYO1G, MYO1D, LGALS9, LGALS8, LGALS3, JCHAIN, TAX1BP1, RASSF5, MPO, CYRIA, ZFP36L1, IL6ST, LIMD2, IL2RG, HLA-DRB5, PTK7, GNAS,
AGFG2, GPAA1, H2BC21, SLC44A2, C1R, TPX2, ACTR2, NAPA, GPATCH3, CDKN1B, TMEM123, EIF1, S100A6, TCFL5, SINHCAF, ZNF343, KIF23, PLK2, DPPA2, NDUFV2, TRIM44, NES, PFDN5, DTNB, HMGN1,
MX2, MX1, PLP2, APOBR, NOA1, DNAJB11, MDM2, CR2, CD63, CD68, CSNK1D, EHBP1L1, C1QB, POLR3GL, PARP14, RPS6KA1, RAB2A, RAB20, ARRDC2, TPM4, TPM3, TGFBR2, PNRC2, GMFG, FSCN1,
VARS1, EIF4G1, RPL38, RPL39, RPL36, RPL34, RPL35, RPL32, ATF4, PPWD1, STK4, HERPUD1, TSC22D3, PPP1R8, IARS1, CXCL9, NDUFA7, NDUFA1, NDUFA8, BIRC5, H2BC5, H2BC10, MARCKSL1, MITD1, REL,
SCAF8, RBM6, ARSA, ALYREF, MOAP1, VAMP8, NR2C1, GIMAP4, GIMAP6, GIMAP7, MYOM2, YWHAZ, MFAP1, IGHV3-7, GYPC, SNAP23, CCT4, CCT5, TNIP1, LBR, SNX3, SNX2, SNX5, MED15, ADH1B,
RAF1, RPP38, MACF1, HEXIM1, STAU1, HP1BP3, MSN, NCBP2, PNISR, KSR1, CDC42, EPHX2, RPLP1, RPLP0, KTN1, ARHGAP30, LYVE1, SLC15A5, HIF1A, LRCH4, RCSD1, FASTKD4, RNF41, NUP210L, CCN2,
HADHB, OSBPL5, PSMC1, MARCHF6, CCL5, RIPOR2, LUC7L2, NME1, MATR3, ATG13, THRAP3, MCM2, SQSTM1, SART1, PDZD9, WTAP, BLK, SCARB2, SRP14, NCF2, NCF1, DPEP1, TM4SF1, KPNB1, PLXDC1,
RAMAC, FILIP1L, ATXN7L3, RAB13, RAB1A, SON, ISG20, PDIA3, PDIA2, CD163, ZEB2, FGL2, FIP1L1, TRIM14, DDX42, PRMT7, PRMT5, TMEM176B, GCDH, PLIN3, SMAP2, ARPC1A, JUND, CD1C, CELF2,
CELF1, RHOF, DDB1, IKBKE, GNL1, CHAMP1, COQ8A, IDH2, IDH1, RPS15A, IFITM3, IFITM1, CCDC88A, MPEG1, ROBO4, HTT, ARFGAP2, AKAP13, IMPDH2, QRICH1, USP24, ARHGEF1, CDH3, TERF2IP, SUPT6H,
RPL41, IMMT, FMNL1, MAPRE1, ALDH4A1, YES1, ST13, PLEK, FNBP1, BTN3A2, BTN3A3, TNFRSF13B, TNFRSF13C, ATP6V1F, RBM17, CD99, C6orf62, BAZ1B, ENPP2, PTMS, BTN3A1, TRAP1, ELF1, ELF3, LAPTM5,
COL4A2, COX4I1, ATP6V0E1, GJA1, TMEM14C, TMEM14B, ZMAT2, TARP, MBNL1, SRSF4, SRSF7, SRSF6, CLNS1A, ZNF586, SF3B3, PLVAP, TMA7, AKAP1, PMPCA, ATP5MG, ZNF91, FPR2, SZRD1, PPP1R15B, BLMH,
NDUFS5, ZRANB2, SNRPB, CYBC1, HINT1, EEF2, IFITM2, ARFGAP1, U2AF1, MTHFD1, RTCB, RAB4B, OR4N4, RBBP7, RBBP4, TENT4A, PPP2R5D, PPP2R5C, COX7C, RPS13, RPS15, RPS19, GGT5, MAP1LC3B, LTBP4,
RAB11A, MRFAP1, IRF7, IRF8, SNX29, ITK, RDX, PARK7, IDH3A, BBS1, ARF1, CD48, CD44, CD46, ARGLU1, CLGN, SMARCA2, SMARCA4, FYB1, FYN, ARHGAP4, ANXA11, CD79B, TMSB4XP8, PTP4A2,
GRB2, POLR2A, WASHC1, RPS26P6, CXCL12, RNF40, SGK1, ACP1, ENY2, CDK2, CDK9, RPL14, RPL19, RABEP2, RABEP1, NUP205, PLEKHA7, ADGRG1, DYM, MIF, ADAR, SF3A3, SH3TC1, RANBP6, RANBP1,
SLAMF7, SLAMF1, MC1R, SLC9A4, SLC9A2, C12orf57, FAU, COG4, PCBP2, PCBP1, C1QL3, SART3, TRIR, RNF26, LSP1, TOM1, CNOT1, STK25, STK24, NELFCD, PSME3, PSME1, TAGLN2, XRN2, PABPC1,
PABPC3, CTNNBL1, POLD1, GSTK1, SERBP1, SAA1, ELOB, WIPF1, PPM1G, PPM1B, C7, NFKBIA, PPP1CB, PPP1CC, PPP1CA, SRP9, SRPRA, ARPC3, ITPR2, ITPR1, LAP3, CDC50A, ARHGAP15, STARD3, STARD7,
IL7R, DDX17, ZNF121, TRIP12, RESF1, RAI14, SFPQ, PALLD, PIM2, TNPO1, LTB, LTF, ARL8B, TTC7B, TXNRD1, MCM3, RNF185, KIFAP3, CST3, DDX3X, PICALM, PRPF38B, ALDH9A1, DYSF, NDUFV1,
CCN1, ARAF, C1QC, C1QA, ADORA2A, CSK, BST2, SERPING1, SERPINA1, THBS1, DSTN, HSPA5, HSPA4, HSPA9, TMEM43, GCA, SEPHS2, VASP, PAPOLA, SLC25A6, SLC25A5, KIF5B, IFNGR1, IARS2, USP48,
VDAC1, RPL29, RPL24, RPL23, ATG3, ACSL1, TPP2, HIP1R, GTF2I, CCNL1, CCNL2, OR6F1, SF3B1, SF3B2, ADD3, SRGN, IK, NDUFB10, STMN3, DUSP1, UFL1, RHCG, SP110, ACTA2, PDS5A,
PDS5B, PEA15, CXCL13, MYH9, SCEL, PRRC2C, C1GALT1, PIM1, FKBP8, TYROBP, LAT, GPX3, GPX4, YPEL5, EIF4H, USP1, USP7, MYO5B, APH1A, STAT1, ALDOA, BET1L, SLC8B1, ITGAM, IGF2R,
LPCAT1, DDIT4, SH3KBP1, ODC1, HLA-DMB, KRT37, ACTN4, COX5A, TSPAN13, PDXP, SLK, PPA1, HNRNPAB, CTSG, FERMT3, PLD3, MKNK2, HLA-DQA2, HOPX, KIAA0753, EFHD2, CCL14, DAB1, NOSIP, POU2AF1,
SNX32, RNASET2, GNG5B, CKS2, CKAP5, ECH1, ESYT2, KLRB1, SYNE2, GRTP1, PSMD2, CST7, CSTA, PREX1, AP2A1, KRT18, ARFGEF2, ALOX5AP, TIMP2, PAFAH1B1, NAE1, ARL6IP5, HLA-DMA, CHCHD2P9, ANXA2,
DDAH2, ZFP36, SLFN5, STAG1, AMPD3, CSTB, IFI27, RHOC, C1orf35, NUMA1, TXNDC17, EXOC5, MYO9B, NDUFB4, NBEAL2, ATP5MC3, CAND1, UGCG, LGALS1, PTGS1, IL2RB, U2SURP, RECQL, S100A4, TFRC,
CX3CR1, G6PD, SERPINF1, NKG7, FCGRT, TNFAIP2, CCT2, SEC61B, SH3BGRL3, PAX5, HADHA, PHB2, NME2, MDH1, KRT28, KRT26, KRT27, KRT24, KRT25, HYAL2, CAPNS1, IER2, PCLAF, EHD3, PDIA4,
DNASE1L3, PGAM4, UQCRFS1, SNRPEP2, GNLY, LILRA4, SRMS, CD2, PSMA6, SNRPG, PTTG1, COX7B, POMP, COX6B1, IRF9, SNX22
